Organism: Homo sapiens
Source: singleCellBase
Tissue: Skin

Markers, PMID 30388455 (14):
CCR3, CD244, CD52, CD53, CXCR3, FCER2, FUT4, IL9R, ITGA4, LAIR1, PTGDR2, S100A9, SIGLEC10, SIGLEC8

Cell type: Eosinophils, Skin
Papers: A Cancer Cell Program Promotes T Cell Exclusion and Resistance to Checkpoint Blockade
